Adhf
Homo sapiens, Harmonizome dataset DisGeNET Gene-Disease Associations

Link: https://www.disgenet.org/browser/0/1/0/C1609524
Set type: disease
Association: gene-disease associations curated from genetic association studies
Measurement: genetic association by data aggregation from genome-wide association and other genetic association studies

Genes (44):
- SELENBP1 (selenium binding protein 1)
- AVP (arginine vasopressin)
- PGF (placental growth factor)
- ADM (adrenomedullin)
- IL1B (interleukin 1 beta)
- PRIMA1 (proline rich membrane anchor 1)
- BCHE (butyrylcholinesterase)
- ERCC8 (ERCC excision repair 8, CSA ubiquitin ligase complex subunit)
- FABP1 (fatty acid binding protein 1)
- SLC2A4 (solute carrier family 2 member 4)
- AVPR1A (arginine vasopressin receptor 1A)
- CRP (C-reactive protein)
- IL10 (interleukin 10)
- TNNI3 (troponin I3, cardiac type)
- LRPAP1 (LDL receptor related protein associated protein 1)
- HSPA5 (heat shock protein family A (Hsp70) member 5)
- CASZ1 (castor zinc finger 1)
- AGT (angiotensinogen)
- CSH1 (chorionic somatomammotropin hormone 1)
- LGALS3 (galectin 3)
- GAL3ST1 (galactose-3-O-sulfotransferase 1)
- MME (membrane metalloendopeptidase)
- ALB (albumin)
- CSH2 (chorionic somatomammotropin hormone 2)
- NPPB (natriuretic peptide B)
- CCHCR1 (coiled-coil alpha-helical rod protein 1)
- NR3C2 (nuclear receptor subfamily 3 group C member 2)
- REN (renin)
- TIMP2 (TIMP metallopeptidase inhibitor 2)
- HP (haptoglobin)
- LCN2 (lipocalin 2)
- SHBG (sex hormone binding globulin)
- SLC35A1 (solute carrier family 35 member A1)
- TNF (tumor necrosis factor)
- HSPA9 (heat shock protein family A (Hsp70) member 9)
- RLN2 (relaxin 2)
- REG1A (regenerating family member 1 alpha)
- ACE (angiotensin I converting enzyme)
- CST3 (cystatin C)
- F8 (coagulation factor VIII)
- EMP1 (epithelial membrane protein 1)
- SLC5A2 (solute carrier family 5 member 2)
- IGFBP7 (insulin like growth factor binding protein 7)
- FABP3 (fatty acid binding protein 3)
